microRNA set: positive regulation of insulin secretion involved in cellular response to glucose stimulus
Species: Homo sapiens
Database: miEAA, miRPathDB GO Biological process mature

microRNAs (1):
hsa-miR-22-3p
